# curli secretion complex

Organism: Escherichia coli K-12
Source: Gene Ontology annotations
Aspect: cellular component
Evidence codes: IDA direct assay; IPI physical interaction

A protein-containing complex that serves as a channel for the secretion of curli. Curli are a fibers that serve as a major component of the extracellular matrix of pellicle biofilms.

Genes annotated directly (3):
- csgE (curli assembly component CsgE): part of, IDA PMID:25219853; IPI PMID:25219853
- csgF (curli assembly component CsgF): part of, IDA PMID:31932609
- csgG (curli secretion channel): part of, IDA PMID:16420357; IPI PMID:25219853; IDA PMID:31932609

Identifier: GO:0062155
Parent terms: is a extracellular protein-containing complex; is a transmembrane transporter complex; part of cell outer membrane
